Organism: Homo sapiens
Source: DisGeNET, all sources (part 1 of 2)
Class: Neoplastic Process

Score 0.3 or more (2):
IGF1R, MMP7

Score 0.1 to 0.3 (562):
MKI67, KLK3, ATM, BCL2, BRCA2, CASP6, CASP8, CDKN1B, ESR2, FGFR2, MSMB, HNF1B, HOXB13, PCAT1, MDM4, JAZF1, MYO6, SLC22A3, PRNCR1, CTBP2, FHIT, TCF7L2, RFX6, POU5F1B, RASA1,
LDAH, SPINT2, LMTK2, FOXP4, CDKN2B-AS1, KRT8, PRKCI, MAP2K1, PDLIM5, PHLPP2, RGS17, EMSY, FSHR, HLA-B, NEDD9, RAD51B, TCF4, PPFIBP2, ZNF652, EHBP1, SUN2, MLPH, MARCHF8, PCAT19, DNAH5,
DNM2, FGF10, GSR, INCENP, LAMB1, RPGR, SIX1, ADGRG1, TNRC6B, LARP4B, LRP1B, THADA, ZGPAT, NAALADL2, MIR4435-2HG, TSPOAP1-AS1, CCAT2, NAT2, ACP3, ACTB, PARP1, ADRA1A, ADRA2B, AFM, AHR,
AKT1, ALOX12, ALOX15, ANXA1, ANXA2, APC, APEX1, XIAP, APRT, SHROOM2, AR, ARHGAP6, STS, CCND1, BGLAP, BMI1, BRCA1, BRS3, BSG, KLF5, CALCA, CALCR, CALR, CASP3, CASP9,
CASR, CAT, CAV1, RUNX2, CCND2, CD44, CDH1, CDKN1A, CDKN2A, CHD1, CHD3, CHGA, CLU, COL11A2, COMT, KLF6, CREBBP, CRK, CRP, MAPK14, CSF2, CTAG1B, CTNNB1, CTSB, CYP1A1,
CYP1B1, CYP3A4, CYP17A1, CYP19A1, CYP24A1, CYP27B1, ACE, DHCR24, DNMT1, DOCK2, DPT, TOR1A, E2F1, EDNRA, EGF, EGFR, EGR1, EIF4E, ELAVL2, EN2, EPHB2, ERBB2, ERCC2, ERG, ESR1,
ETV1, ETV4, MECOM, EZH2, PTK2B, FASN, FGF2, FGF8, FGFR1, FGFR4, FOXM1, FOXO1, FOXO3, FN1, FOLH1, FOS, FOSB, MTOR, GABPA, GABRG3, GATA2, GATA3, GBA1LP, GHRH, GJA1,
GLI1, GNRH1, GPR42, GPX1, NR3C1, GRP, GRPR, GSK3B, GSTM1, GSTM2, GSTP1, GSTT1, MSH6, HDAC1, HGF, HIF1A, HMGB1, HMOX1, FOXA1, HPN, HSD3B1, HSPA4, HSPA5, HSPB1, HSPB2,
HSP90AA1, IFI27, IFNG, IGF1, IGF2, IGFBP3, IL1B, IL4, IL6, CXCL8, IL10, ITGB7, ITGB8, JUN, JUNB, JUND, CD82, KCND3, KCNH1, KCNN3, KDR, KLK2, KRAS, LEP, LGALS3,
LMNA, EPCAM, SMAD4, MAOA, MBNL1, MCAM, MCL1, MDM2, MET, MFAP1, MLH1, MME, MMP2, MMP3, MMP9, MMP14, MRC1, MSH2, MSR1, MST1, MT-CO2, MTHFR, MTX1, MUC1, MYC,
MYCN, MYO9B, NBN, NFE2L2, NFKB1, NOS3, NOTCH1, YBX1, NTS, OGG1, TNFRSF11B, PEBP1, PCSK6, SERPINE1, PRKN, PAX9, PCNA, PEX14, ABCB1, PIK3CA, PIK3CB, PIM1, PIK3CD, PIK3CG, PITX2,
PLAG1, PLAU, PLK1, POU5F1, PPARG, PTPA, PRKAA1, PRKAA2, PRKAB1, PRKD1, MAPK1, MAPK3, MAPK8, PRL, PROS1, PSMD9, PTEN, PTGFRN, PTGS2, PTHLH, PTK2, PTPRS, PVT1, PXN, RAC1,
RAF1, RARB, OPN1LW, RELA, RNASEL, ROBO2, S100A9, ATXN2, CCL2, CXCL12, SHBG, SKP2, SLC2A1, SLC5A5, SLC6A8, SLCO2A1, SNAI2, SOD2, SOX2, SOX4, SOX9, SPARC, SPINK1, SPP1, SRC,
SRD5A2, SRF, SST, SSTR4, ST14, STAT3, STAT5A, STAT5B, AURKA, ABCC8, SYT1, TBX1, ZEB1, TERT, TFF3, TGFB1, TGFBR2, THBS1, TIMP1, TLR4, TMPRSS2, TNF, TP53, TPD52, TWIST1,
UGT2B15, UGT2B17, VDR, VEGFA, VEGFC, VIM, VIP, WNT5A, XRCC1, PCAP, CXCR4, AIMP2, PSCA, NCOA4, NCOA3, MAD1L1, SPOP, CBX4, TNFSF11, TP63, AKR1C3, DYNLL1, VAMP8, TNFRSF25, TNFSF10,
SUCLG2, PROM1, NR1I2, MBD2, HSPB3, SOCS3, MTA1, LPAR2, HTR3B, ZBED1, DLGAP2, NUMBL, KLF4, LONP1, ADIPOQ, GRAP2, GDF15, NPEPPS, HPCX, KLK4, HDAC9, FARP2, BCL2L11, SH2B3, FRY,
CRISP3, NDRG1, YAP1, VAV3, CIB1, ZNRD2, AGR2, AHSA1, KHDRBS1, CXCR6, DCTN6, FERMT2, IL24, GLIPR1, TRIM31, RASSF1, CHEK2, RALY, KDM2A, TBC1D9, CAMTA1, TTC28, ADNP, SIRT1, TRAM1,
BRD4, AMACR, SPDEF, ARIH1, PART1, RNF19A, SNED1, POLDIP2, STEAP1, B3GAT1, DKK3, HPGDS, FLVCR1, SETD2, BABAM1, PYCARD, CD274, GRHL1, RMC1, PSAT1, PCA3, TMED7, WDPCP, KDM3B, CCHCR1,
HAUS6, SIDT1, BLTP3A, RNF43, SPATA6L, GOLPH3L, VPS53, RNLS, TRPV6, CACNA2D3, PAG1, SLC12A9, ACKR3, PCBP4, KNL1, ATP10A, TTC7A, FBRSL1, ELAC2, EEFSEC, PKNOX2, PCGEM1, MS4A5, EBF2, GORASP1,
TNS3, RFX7, WNK1, CYREN, GGCT, TRPM8, FSD1, MUL1, ZNF385D, SUGCT, MOB3B, ATAT1, OR51E2, MOB2, APOLD1, TRIM8, FSD1L, USHBP1, ARMC2, TUBA1C, SLC45A3, TANC1, COL23A1, DNER, SLC52A3,
SACK1F, C10orf90, SLCO6A1, DGKK, GDF7, NEK10, DAB2IP, CBLL2, AFG2A, XAGE3, PLPP4, RMST, GPRC6A, CTAG1A, ZBTB38, ZMIZ1-AS1, RASSF3, TTC28-AS1, LINC00299, PKD1L3, DUBR, TICAM2, GSTK1, MALAT1, AGMO,
LINC01194, MIR141, MIR143, MIR145, MIR146A, MIR15A, MIR17, MIR182, MIR183, MIR195, MIR200C, MIR203A, MIR204, MIR205, MIR21, MIR221, MIR224, MIR30D, MIR34A, MIR96, LINC00595, MIR375, POU5F1P3, POU5F1P4, CASC8,
CCR2, CD24, TMED7-TICAM2, GATA2-AS1, PKN2-AS1, LINC01169, LINC01496, CASC19, MTCO2P12, LINC02055, H3P23, H3P10

Score below 0.1, mostly text-mined (3823):
ADM, AKT2, ANXA7, ASAH1, AZGP1, CDK5, CENPF, CYP3A5, NQO1, DNMT3B, ETS2, IFNB1, CCN1, IL1A, IL18, ILK, JAK2, LCN2, MMP1, NGF, PAEP, PAWR, SERPINF1, PGR, PKM,
PLG, RAD51, RARRES1, ROCK1, ROS1, S100A8, CCL5, MAP2K4, SREBF1, TGFB1I1, TGM4, TIMP2, NCOA1, TNFRSF10B, NRP1, CFLAR, SQSTM1, KDM4A, CAMKK2, PSIP1, DKK1, KDM1A, SMUG1, TMEFF2, SENP1,
GDE1, MED15, PTOV1, KLK15, EAF2, COL18A1, MTDH, AZIN2, GADL1, MIR222, MIR31, AGT, BMP6, CCK, CDC6, CDK2, E2F3, EDN1, EIF4EBP1, ELK1, ETS1, ETV5, F3, FKBP4, GNRHR,
ICAM1, IGFBP1, INSR, LOX, TACSTD2, MGMT, NTSR1, PHB1, PLA2G1B, PML, MAP2K7, RPE65, SATB1, SDC1, SELENOP, SGK1, TGFA, TIMP3, TP73, UVRAG, YWHAZ, F2RL3, GPRC5A, AURKB, PTTG1,
NCOA2, KAT5, CKAP4, FOXP3, GOLM1, CIP2A, PDGFD, PWAR4, MIR193A, MIR29A, MIR301A, MIR30C2, MIR133B, SCHLAP1, JAG1, FAS, ZFHX3, AXL, BCR, BMP2, BMP7, CDK1, CDH11, CDK4, CDX2,
CTBP1, CTLA4, CTNND2, DLX1, DPYSL3, F2R, GC, GTF2H1, HOXC6, HOXD3, HSD17B3, HTC2, IGFBP2, IGFBP7, CXCR2, IL15, KRT18, LGALS1, MPO, NME1, CCN3, ODC1, PDCD1, PDGFRB, PIN1,
PMS2, PRKDC, MAPK7, PSMA1, RAD9A, REN, S100A4, SFRP1, SNAI1, SP1, STAT1, TGFB2, TLR3, NR2C2, TRAF6, XPC, ADAM9, TNFRSF11A, INPP4B, POSTN, CTCF, PPARGC1A, KLK11, SLCO2B1, NUP62,
SLC39A1, TBX21, KLK14, WWOX, TLR9, TRPM4, DCAF6, PMEPA1, NDRG2, MIB1, GAS5, NANOG, ARHGAP24, TMPRSS13, LMLN, PLB1, OXER1, FOLH1B, IL27, STEAP2, MIRLET7C, MIR100, MIR185, MIR186, MIR200B,
MIR210, MIR212, MIR23B, MIR27A, MIR30C1, MIR34B, HPC3, MIR449A, POTEF, CBR3-AS1, NAT1, AGTR1, ALDH1A1, ALOX15B, ANG, ANXA5, ATF3, BDNF, BRAF, CALM1, CALM2, CALM3, CD151, CHUK, CCR5,
CCR7, CREB1, CSTA, CYP2B6, TIMM8A, DUSP1, ENO2, EPHA3, ERBB3, ERCC5, ESRRB, FABP5, FGF7, FGFR3, FLT1, GAPDH, GAS6, GH1, GPX3, CXCL1, GTF2H2, HLA-A, HSD3B2, ID1, ID4,
IDH1, IL2, INHA, STMN1, SMAD2, SMAD3, KMT2A, MSH3, MT-CO1, MTR, NKX3-1, NOS2, PNP, NTRK1, PRDX1, PGK1, PLAT, PON1, PPARA, PPP5C, PRKCA, PRKCB, PKN1, PSAP, CXCL5,
SOAT1, STAT6, STK11, TAC1, TFF1, TGFBR1, TOP2A, TXN, BTG2, FZD4, UXT, SPHK1, XPR1, PAGE4, AKAP12, NCOR2, ZEB2, SRA1, SPRY2, HPSE, UBE2C, SEC14L2, LPAR3, SH2B1, SLCO1B3,
DCTN4, LEF1, HSD17B7, IMPACT, NLRP2, TDRD1, PAK6, CHPT1, CXCL16, LGR6, CYP3A43, HMGN5, PRRT2, NEAT1, LYPD5, MIR152, MIR20A, VN1R17P, MIR331, MIR193B, HOTAIR, ABCA1, ADCYAP1, ALB, ALOX5,
ANGPT1, ANGPT2, APOE, BAX, BLM, CA9, CASP1, CASP7, RUNX3, CCNB1, CDC25C, CDK9, CEACAM5, CHKA, CHRM3, VCAN, CTSK, CYP2D6, DAB2, DCN, AKR1C2, DDIT3, DDX5, ATN1, E2F5,
EDNRB, EEF1A1, ELK4, ERCC1, FER, FKBP5, FLNA, FLT4, GLB1, GPC1, UTS2R, GPER1, GRN, H2AZ1, HK2, HLA-DRB1, HMGA1, HMMR, HNRNPK, HP, HYAL1, IRS1, ITGAV, KCNH2, LEPR,
LRP1, CD46, MDK, ABCC1, MYH6, NGFR, NPY, NOTCH3, NPAS2, PAK1, PAX2, PECAM1, PIK3R1, PLA2G2A, MED1, PPT1, PTBP1, PTGS1, PTK6, REST, SET, SIAH2, SLPI, SMARCA4, SOD1,
SRD5A1, SRY, SSTR2, SULT1E1, SULT2A1, THY1, TPT1, NR1H2, XRCC3, TFPI2, HMGA2, MLRL, USP9X, NR0B2, RECK, SOCS1, IRS2, EIF3H, TNFRSF10A, TRIM24, SOCS2, ARHGEF7, CD163, ABCG2, GREB1,
TLR6, FST, SEMA3C, IFI44, TXNIP, SUB1, PIM2, ZHX2, MMRN1, PEG10, SRRM2, KLK5, PDCD4, RBMS3, SGSM3, CERS2, ANO7, ADIPOR1, IL17D, UGT1A1, TET2, TRPM7, TUG1, KDM3A, PNO1,
WDR77, NOX5, CD276, PROK1, MAK16, MRGPRX3, MRGPRX4, PRAP1, GPR151, OR51E1, PRSS55, ALKBH3, MRGPRX1, MIR126, MIR130B, MIR139, MIR150, MIR154, MIR155, MIR214, MIR223, MIR29B1, MIR29B2, MIR93, GPR166P,
MIR378A, LINC01672, COMMD3-BMI1, LOC110806263, H3P33, A2M, SERPINA3, ADRB2, ALPP, AMELX, ANXA6, AOX1, AQP3, ARRB2, CEACAM1, BTF3P11, TSPO, CAPZB, RUNX1, CD40, CD40LG, CDKN3, CFL1, CFTR, CISH,
CNR1, CPT1A, CSF1R, CTSD, CTSZ, CYP1A2, CYP2E1, CYP11A1, CYP27A1, DAG1, DCC, GADD45A, DEFB1, DSPP, ECE1, ENG, EPHX1, EPO, ACSL3, FAP, FGF1, FGF13, FHL2, FLI1, FTH1,
XRCC6, GBX2, GHR, GLO1, GLS, GNAS, CXCR3, GSN, HADHB, HDAC2, HIC1, HNF4A, HOXC8, HPRT1, HSPD1, HSPG2, ICA1, IL7, IL17A, ITGB1, KLK1, LDHA, LGALS8, MECP2, MIF,
MMP13, MMP16, MRE11, MST1R, MT2A, MXI1, NFATC1, NPM1, NUCB2, OSM, P2RX7, PA2G4, PIK3R2, PKD1, POLB, PPARD, PRKCZ, MAP2K5, PRLR, LGMN, KLK10, RAC3, RAP1A, RASGRF1, RBM3,
RRAS, SCD, CX3CL1, SELE, SFRP4, SIM2, SOD3, SOS1, SPG7, SPOCK1, SREBF2, SSTR1, SSX2, SULT1A1, ADAM17, PRDX2, TFPI, TGFB3, TGM2, TLR1, TP53BP1, CRISP2, TSG101, TSPY1, UBE3A,
TRPV1, WNT11, XPO1, ZFP36, USP7, FOSL1, SLC7A5, KDM5D, SLC43A1, PIAS1, PDLIM4, CDK5R1, CCNA1, RGN, SLC16A4, SLC16A3, NOG, CLOCK, MTSS1, MED12, HDAC6, TNK2, SPRY1, ABCC4, PAK4,
DLC1, PRMT5, OLFM4, CXCL13, TXNRD2, LYVE1, FSTL1, ELL2, KDM4B, PHLPP1, TNFAIP8, NOC2L, EHF, FOXP1, GNMT, GIT1, NOB1, KLK12, NUSAP1, MZB1, TNFRSF12A, ZBTB7A, MPC1, ING3, XAF1,
ADI1, LGR4, PBK, WFDC1, SLC52A2, STEAP4, LIN28A, DHDDS, SETD7, SESN2, MIEN1, PRAC1, SRRM4, SPZ1, HAVCR2, PWAR1, PDIK1L, PRUNE2, CTBP1-AS, MIRLET7B, MIR106A, MIR107, MIR130A, MIR132, MIR148A,
MIR16-1, MIR191, MIR199A1, MIR199A2, MIR19A, MIR200A, MIR22, MIR23A, MIR26B, MIR27B, MIR32, MIR320A, MIR99A, MIR499A, MBOAT4, UCA1, TSPY3, MIR708, TSPY10, HOTTIP, MIR466, PCAT14, ABO, ACACA, ACLY,
ADAM10, AGER, CRYBG1, ALCAM, ALDH1A3, ALPI, ANXA3, BIRC5, FASLG, RND3, ARNT, ARR3, ALDH7A1, B2M, BCL2L1, CXCR5, BMP1, BMP4, BTK, VPS51, DDR1, CAD, CAPG, CAPN2, KRIT1,
CD38, CD47, CD59, CD63, CDH2, CDK7, CDK8, CDKN2B, CEBPB, CHI3L1, CCR4, CCR6, MAP3K8, COX8A, CLDN4, CLDN3, CLDN7, CPOX, CPT2, CRAT, ATF2, NKX2-5, CTRL, CXADR, DDC,
DPEP1, DPP4, LPAR1, EPAS1, EPHB4, EPOR, ESRRA, ETV6, F2RL1, FABP4, EFEMP1, FDPS, FOXC1, FOXC2, FUS, FUT4, FYN, GDF2, GDNF, GFI1, GHSR, GSTA1, GSTM3, H1-0, H2AX,
HDGF, HMGCR, NR4A1, FOXA2, HOXA10, HOXA13, HES1, HSD17B2, HSF1, TNC, IAPP, IFNA1, IFNA13, IGF2R, IL2RA, IL2RB, IL11, IL13, IL16, IDO1, ITGA6, ISG20, ITGA5, ITK, KCNMA1,
KISS1, KIT, KIF22, KRT19, LAMP2, RPSA, LASP1, LGALS3BP, LIFR, LIG4, LIMK1, LMO2, LPA, LPL, LRP5, SMAD1, SMAD7, MAGEA3, MAZ, MCM7, MEIS1, MEIS2, MAP3K1, MT1A, MT-ATP6,
PPP1R12A, NCAM1, DRG1, NEDD4, NF2, NHS, NTRK2, OLR1, PBX1, PCBP1, PDGFRA, PDHA1, ENPP1, PER1, PGF, PITX1, PKD3, PLA2G4A, PLAUR, PLCL1, SERPINF2, PLXNB1, PMAIP1, PPP2CA, PRG2,
PRKAR1A, MAPK9, KLK6, PSMD7, PTPN1, PTPN6, PTPN7, PTPRF, PYCR1, RAN, RARA, RB1, RBP1, RING1, SNORD15A, RPL19, RPS6KB1, RRAD, RREB1, RRM2, SORT1, VPS52, SFRP5, SHH, SHOX2,
SLC7A1, SMARCA1, FSCN1, SRM, SRPK1, ST13, STC1, SYP, MAP3K7, HNF1A, TCF3, TEAD1, TEK, TERF2, TFAP2A, TFRC, THBS2, TRAF2, TRPM2, TRPS1, TXNRD1, TYR, VCL, VCP, EZR,
VIPR1, VTN, NSD2, WNT1, XRCC4, ZNF217, PRDM2, FZD5, H4C9, AXIN2, FZD8, H4C1, H4C4, H4C6, H4C12, H4C11, H4C3, H4C8, H4C2, H4C5, H4C13, H4C14, PLA2G6, PLA2G10, SPARCL1,
CUL4B, CUL4A, BHLHE40, HSD17B6, PDE5A, RIPK1, ADAM15, BCL10, WASF1, SPAG9, SLC7A7, SLC7A6, USP2, CBFA2T2, EXO1, ARHGEF2, SLC33A1, PPIG, COX5A, LPXN, ONECUT2, PTGES, CXCL14, PCLAF, MAGI2,
TLK1, G3BP2, NR1I3, AKT3, PARP2, HUWE1, TRAP1, RBM5, TRIM13, TRIB1, CDK2AP2, LANCL1, AKR1A1, TUBB3, CAP1, CARM1, GNA13, POLD3, PTGES3, PLAC1, LILRB1, SMR3B, GADD45G, PRDX3, TMED10,
WWP1, WDR5, RPP14, ZWINT, CDC37, PTP4A3, BAZ2A, PARK7, CBX3, TPX2, KDM4C, PHF8, PPP1R13B, CBX5, GNL3, LATS2, NOX1, LAT, PELP1, AGO2, BHLHE22, LAMTOR2, MYLIP, RACGAP1, UHRF1,
NDUFA13, ING4, SLC45A2, LINC00328, ERGIC2, SCARA3, SF3B6, GHRL, XRN1, UGT2B28, DDX56, PPP1R12C, TRIM68, MEG3, CAMK2N1, HES6, TRIM36, MYDGF, PLAAT1, DANCR, GATAD2B, KIDINS220, SUGP1, HAMP, CCDC181,
ZNF410, PBOV1, TP53AIP1, GOLPH3, TTTY15, SMYD3, PALB2, CAMKMT, CMIP, TLR10, NUF2, SOX7, ITCH, BRIP1, MAGT1, KAT8, TCHP, LZTS2, SNORD35B, IL17RC, ORAI1, SNORD14B, SNORD14C, SNORD14D, SNORD14E,
ZIC5, ARL11, AGAP2, DCD, H4C16, ZBTB46, SLC2A12, CADM4, SPATA19, RICTOR, CAVIN1, TMED10P1, TRIM59, KMT5A, FENDRR, MIR125A, MIR137, MIR188, MIR192, MIR198, MIR206, MIR30A, MIR33A, MIR17HG, MIAT,
MIR330, MIR335, MIR338, MIR361, MIR381, MIR424, MIR425, H4C15, MIR452, MIR409, MIR146B, MIR500A, MIR483, MIR455, CXADRP1, MIR574, MIR615, MIR888, MIR1301, MIR2909, LINC-ROR, PGR-AS1, LINC02605, H3P8, H3P17,
ABL1, ACO2, ACTC1, ACTG1, ACTG2, ACVR1, ACVRL1, ADCYAP1R1, GRK3, AFP, AGTR2, AMD1, AMH, APAF1, APP, AQP1, AQP5, AQP9, TRIM23, AREG, ARG2, RHOA, BMAL1, ATR, BAD,
BAG1, BCHE, BMPR2, BMX, BNIP3, BNIP3L, KLF9, BUB1, CANX, CAPNS1, CAPS, CASP10, CBS, CCND3, CCNG1, CCNH, CD28, CD69, CD81, CDC20, CDC42, CDH3, CEBPA, CEBPD, CETN1,
CGA, CHEK1, CHRM1, CMA1, PLK3, COMP, CRMP1, CRY1, CRY2, CRYGD, CRYZ, CSF1, CSH1, CSH2, CSNK1E, CSNK2A2, CSRP1, CCN2, CTSL, CUX1, CX3CR1, DAPK3, DHX15, DKC1, DMBT1,
SARDH, DNMT3A, DNTT, DRD2, DSG2, HBEGF, DUSP2, DVL3, E2F4, EEF1B2P2, EGR3, EPHA2, SERPINB1, MARK2, EMP1, CTTN, ENO1, EP300, EPHA7, ERBB4, ERCC6, ESRRG, EVX1, EWSR1, F13A1,
ACSL4, FBLN1, FCGR3A, FECH, FGF9, FH, FLII, FLNC, FMOD, FRA7G, FRK, FTL, FUT1, FUT8, GATA1, NR6A1, GCNT1, GDF9, GEM, GHRHR, GJB2, GCLC, GLI2, GLP1R, GLUL,
GNRH2, GPLD1, GPX2, GPX4, GRB10, GRM1, CXCL3, PDIA3, GUSB, GZMB, HAGH, HADHA, HCLS1, HCRT, CFHR1, HGFAC, HIP1, MNX1, HMGB2, HMGCS2, HNRNPA1, HNRNPL, HPR, HRAS, AGFG1,
HSD17B1, HSD17B4, HSPA1A, HSPA1B, HSPA1L, HSPA8, IARS1, IFI16, IGFBP5, IGHG1, RBPJ, IKBKB, IL1RN, IL4R, IL5, CXCR1, IL9, IL11RA, IL12A, IL13RA2, ING1, INSRR, IRF6, ITGA2, ITGA3,
ITGA9, ITGAM, ITPR1, ITPR3, JAK1, KCNK2, KIF2A, KIFC1, KRT13, LAMB3, LAMC1, LAMP1, LBR, LCK, LDHB, LDLR, LIF, LOXL2, CYP4F3, MARCKS, SMAD9, MAGEA11, MAN2A1, MAX, MBD1,
MC1R, MCC, MCM2, MDH2, MEN1, CXCL9, MAP3K11, FOXO4, NR3C2, MMP11, MNAT1, MT1G, MT1X, MTRR, MUC2, MUC4, MUC6, MUTYH, MX1, MYB, NAB2, NAP1L1, NUCLEOLIN, NEDD8, NEK1,
NEU1, NFKBIA, GNE, NQO2, NODAL, NPR1, NT5E, NTRK3, NR4A2, OAS1, P4HA1, SERPINB2, PAX5, PCDH8, PDB1, PDE4D, PENK, PF4V1, PFKFB4, PFN1, PGC, SERPINA1, PIK3C2B, PIP, PKD2,
PKP1, PLCG1, PMS1, SEPTIN4, PODXL, POLR2E, POU3F2, PPIA, PPP1R8, PPP2R2A, PPP2R2C, PRKAR2B, PRKCE, KLK7, PTAFR, PTGER4, PTH, PTMA, PTN, PTPRA, PVR, RAC2, RAD21, RAD23B, RAG1,
RALA, RASA2, RBBP8, RBL1, RBL2, RBP4, RCN1, RENBP, RET, RGS2, RLN2, RNASE3, BRD2, RNF6, RORA, RPS2, RPS6KA3, RPS7, RPS21, RPS27A, RRBP1, S100A6, S100B, SAI1, SARS1,
CCL11, CCL19, CCL22, SDCBP, SEMA3F, SFRP2, SGTA, SHMT1, ST6GAL1, SKI, SLC1A5, SLC2A3, SLC2A4, SLC16A1, SLC18A2, SLCO1A2, SMARCE1, SMO, SNCA, SOX5, SOX11, SPINT1, SQLE, SSTR5, STIM1,
STK4, TAGLN, TAP1, TAT, TBX2, TBX15, ELOC, TCF7, CRIPTO, CRIPTO3, TEP1, TERC, NR2F2, TIMP4, NKX2-1, TK1, TLN1, SEC62, NR2E1, TSPAN7, TM7SF2, TMPO, TNFRSF1A, TNFRSF1B, TOP1,
TOP2B, TRPC3, TRPC6, TTPA, UCHL1, UCN, SLC35A2, SCGB1A1, UGT1A, UTRN, KDM6A, WNT7B, XBP1, XIST, YES1, ZIC2, MZF1, PCGF2, ZBTB16, TRIM25, ZNF154, ZYX, SCLC1, PLA2G7, GHS,
FGF23, KMT2D, FXR1, ANP32A, SLC14A2, SMC1A, NAA10, TKTL1, USP9Y, FZD1, PIP5K1A, DOC2A, DENR, KHSRP, PSMG1, EIF3A, EIF3B, DGAT1, PAGE1, TNFSF12, TNFSF9, FADD, TNFRSF10D, TNFRSF10C, FGF17,
NRP2, CCN4, HDAC3, TSC22D1, KAT2B, ALDH1A2, PER3, PER2, AP1S2, FOXH1, TRPA1, UBE2M, PRY, BPY2, USP14, CCNE2, NEURL1, EBAG9, REPS2, NOLC1, MSC, PDLIM7, COPB2, SOCS6, TRIP13,
RECQL4, SELENOF, CYP7B1, NTN1, FHL5, ATG5, ADAMTS1, LITAF, TBPL1, BCAR1, PRDX6, RNF14, NCOR1, TRAF4, ABCG1, CLCA2, ULK2, DCAF1, HDAC4, DLGAP5, BMS1, RB1CC1, MELK, SETDB1, POM121,
WASHC5, MVP, THOC1, DNM1L, NR1H3, TSPAN1, RAD50, KIF20A, OPTN, G3BP1, TRIM28, DHRS9, RNF41, CTDSPL, RABEPK, RAMP1, STUB1, MAEA, APC2, APBB3, CNPY2, KLF2, SEMA3A, TUBA1B, PIAS3,
ECI2, CLEC10A, SEC23A, MYBBP1A, ATG7, PRDX4, PAICS, HEXIM1, NPRL2, KDM5B, IQGAP2, SEPTIN9, CCR9, WASF3, NEU3, PPP1R13L, BTG3, STIP1, EBNA1BP2, IMMT, TMSB15A, ESM1, PTPRT, LZTS1, PTENP1,
STK38, ACOT7, MGLL, VASH1, MLXIP, ATF6, RAB3GAP1, CDK19, SARM1, KDM6B, ATG4B, NBEAL2, WWC1, SIRT3, ANGPTL2, HEY1, CBX7, TRIM29, GABARAPL1, IL17RA, KIF4A, IFIT5, RASGRP3, WWTR1, LRIG1,
GLCE, APPL1, FBXO8, ARFGAP3, HSPB8, NUPR1, INTS6, HBP1, PABPC1, SIGLEC7, SND1, TSPAN13, BBC3, SRPX2, RABGEF1, MCAT, MCTS1, ATAD2, UBE2T, OBP2A, SPANXA1, NOX4, DELEC1, CUZD1, IRX4,
F11R, ASCC1, ABHD5, ANGPTL4, SDF4, JPT1, HSPA14, IGF2-AS, TRPV2, DCDC2, LIMA1, VTA1, DHRS7, NLK, RAB23, ARID4B, CDK12, BCO1, DUOX1, FAM3B, EPB41L4B, UGT1A10, UGT1A8, UGT1A7, UGT1A6,
UGT1A4, IL17RD, ASPN, SARS2, SLC52A1, ANO1, CEP55, RMDN3, STEAP3, SLC39A9, SUPT20H, AGK, CMAS, BTNL2, RNF20, PARD3, LTB4R2, MMP26, TMPRSS4, PNPLA2, SMURF1, SPC25, NDRG3, BIRC6, ZNF398

Disease: Prostate carcinoma
UMLS: C0600139
